thymus subcapsular epithelium
Mus musculus, Alliance of Genome Resources curated wild-type expression

Identifier: EMAPA:37015
Parent terms: is a thymus epithelium
Aspect: anatomical structure

Genes expressed here (1):
- Tbata (thymus, brain and testes associated): (TS28, RNA in situ) PMID:19918778; (TS28, immunohistochemistry) PMID:19918778
